# Polyomavirus allograft nephropathy

Organism: Homo sapiens
Source: Enrichr library Rare Diseases AutoRIF ARCHS4 Predictions
Set type: genes associated with a disease
Resource: https://amp.pharm.mssm.edu/geneshot/

Genes (200):
ABCD1, ACSL1, ADAM8, ADORA2A, AMPD3, ANXA11, AP5B1, ARAP1, ARHGAP27, ARHGAP30, ARHGAP4, ARHGEF2, BCL3, C1QA, C1QC, CAPZB, CCR1, CCR5, CD274, CD4, CD68, CEBPB, CHMP4B, CMPK2, CREG1,
CSF1R, CSK, CTDSP1, CTSB, CTSH, CTSZ, CYBA, CYTH1, DHX58, DNM2, DRAM1, DTX3L, EFHD2, EHBP1L1, EHD1, ELF4, ELL, EMILIN2, EML3, EPSTI1, FBRS, FCGRT, FLII, FMNL1, FOSL2,
FURIN, GAA, GAK, GBP2, GMIP, GNAI2, GPR84, GRAMD1A, GRINA, GRK2, GRN, HCK, HCLS1, HELZ2, HLA-A, HLA-B, HLA-DRB1, HLA-E, ICAM1, IFI30, IFIH1, IFIT3, IFNGR2, IL10RA, IL1RN,
IL4R, IRF1, IRF5, IRF7, ISY1-RAB43, ITGAX, KCNQ1, KLF13, LAMP1, LAP3, LAPTM5, LCP2, LGALS9, LILRB1, LILRB2, LILRB3, LILRB4, LITAF, LRP10, MAN2B1, MAP2K3, MAPKAPK2, MGAT1, MMP19, MOB3C,
MSC, MVP, MX2, MYO1G, MYO9B, N4BP1, NCF2, NFKB1, NFKB2, NFKBIE, NINJ1, NLRC5, NOD2, NPL, NUCB1, OAS1, OAS2, OASL, OGFR, OSCAR, PARP10, PARP12, PARP14, PFKFB3, PIK3AP1,
PIK3R5, PILRA, PIM3, PLAUR, PLEKHM2, PLEKHO1, PLEKHO2, PML, PPP1R18, PRKCD, PSAP, PTPN1, PTPN6, RAB35, RAPGEF1, RASSF5, RELB, RHOG, RIPK1, RNF19B, RPS6KA1, SBNO2, SECTM1, SEPTIN9, SH3BP1,
SIGLEC1, SIGLEC9, SIRPA, SLAMF7, SLC15A3, SOCS1, SPHK1, SPI1, SPSB1, SQOR, SRC, STAB1, STAT5A, STAT6, STK40, STX11, STXBP2, SUN2, TAP1, TBC1D2B, TCIRG1, TEP1, TGFB1, THEMIS2, TICAM1,
TLN1, TLR2, TMBIM1, TMEM127, TNFAIP2, TNFRSF14, TNFRSF1A, TNFRSF1B, TNIP1, TOM1, TPCN1, TRAF1, TRIM25, TRIP10, TYK2, TYMP, TYROBP, UNC93B1, USF2, VASP, WAS, WDR81, ZC3H12A, ZNF710, ZNFX1
